Organism: Homo sapiens
Source: Harmonizome dataset GO Molecular Function Annotations 2015
Set type: molecular function

Genes (10):
- ACTN1 (actinin alpha 1)
- CTNNA1 (catenin alpha 1)
- DAG1 (dystroglycan 1)
- DMD (dystrophin)
- PXN (paxillin)
- RTCB (RNA 2',3'-cyclic phosphate and 5'-OH ligase)
- SORBS3 (sorbin and SH3 domain containing 3)
- SYNM (synemin)
- TLN1 (talin 1)
- UTRN (utrophin)

Gene set: vinculin binding
Interacting selectively and non-covalently with vinculin, a protein found in muscle, fibroblasts, and epithelial cells that binds actin and appears to mediate attachment of actin filaments to integral proteins of the plasma membrane. (Gene Ontology, GO_0017166)
Link: http://amigo.geneontology.org/amigo/term/GO:0017166
